Organism: Caenorhabditis elegans
Source: WormEnrichr library GO Cellular Component AutoRIF Predicted zscore
Set type: genes predicted for the term from their co-expression with genes already linked to it

Genes (200):
egg-3, drp-1, ubxn-6, ret-1, rme-8, copd-1, T11G6.5, B0041.5, tars-1, ero-1, C01F1.6, trcs-1, T23B12.6, npp-12, kdin-1, K05C4.5, vps-13D, F23H11.2, mma-1, usip-1, app-1, hyl-1, marc-6, vacl-14, dnj-25,
imph-1, hecd-1, R10H10.7, hrdl-1, mars-1, efr-3, mre-11, nprt-1, wrn-1, dnj-16, eat-3, F18A1.7, nstp-10, gex-3, xbp-1, pld-1, rml-1, fbxl-3, C47E12.2, ZK632.4, dhhc-7, toc-1, ima-2, srgp-1, wago-1,
Y47D9A.1, psme-4, T16G12.6, mspn-1, T09F3.2, ddl-3, golg-2, viln-1, hpo-27, R06F6.8, czw-1, rpn-5, chc-1, edc-3, suco-1, vps-54, hum-2, B0303.4, F25G6.9, tag-307, Y54E10A.11, Y41E3.1, uba-1, hmgr-1, F55A12.5,
C09D4.4, slfl-5, odr-8, duo-3, ppm-1.A, tag-340, eat-6, dagl-2, ire-1, zif-1, ekl-5, pitr-1, trpp-9, natc-1, eif-2A, F45F2.10, ilcr-2, dnj-5, pink-1, skn-1, T14B4.1, scyl-1, ythc-2, reps-1, acl-6,
sax-7, spn-4, fzo-1, pst-1, ZK688.5, cogc-5, farl-11, cyld-1, imp-2, pmr-1, tbc-9, letm-1, micu-3, rev-3, tmem-131, pgap-1, dnj-8, ribo-1, cgt-3, hsp-75, C01B10.9, smg-1, agef-1, pigk-1, ikke-1,
nra-2, phka-1, vps-8, dab-1, hgap-2, acl-4, gly-10, rde-1, F26G1.1, gpdh-3, ZK1236.1, F10G7.9, tat-5, tag-77, xpo-3, sec-5, cogc-1, unc-40, ints-2, vps-11, sart-3, dcaf-1, vab-1, acs-19, R119.1,
lmd-3, R05D3.12, ile-1, patr-1, bath-40, cogc-6, B0511.12, mogs-1, glp-1, met-2, ufd-3, tre-2, hum-1, ppk-3, F44E7.4, meg-1, crml-1, catp-6, vps-35, gop-1, usp28, cua-1, rrf-3, rad-54.L, gldi-2,
skih-2, ptr-2, clh-5, sec-31, ocrl-1, K07H8.2, gei-17, imp-3, dgk-4, sec-24.1, ubr-1, xrep-4, clr-1, bli-4, vps-16, M01F1.4, ZK973.1, ced-7, mon-2, trpp-8, lst-6, nte-1, ttc-17, H27A22.1, ztf-7

Set: ER to Golgi transport vesicle membrane (GO:0012507)
